# uracil binding

Organism: Rattus norvegicus
Source: Gene Ontology annotations
Aspect: molecular function
Evidence codes: IBA biological aspect of ancestor; IDA direct assay

Binding to uracil.

Genes annotated directly (2):
- Dpys (dihydropyrimidinase): enables, IDA PMID:8307005
- Dpyd (dihydropyrimidine dehydrogenase): enables, IDA PMID:7626590; IBA

Identifier: GO:0002058
Parent terms: is a pyrimidine nucleobase binding
